Organism: Homo sapiens
Source: miEAA, NPInter precursor

microRNAs (1):
hsa-mir-196a-2

microRNA set: BCORL1
